centronuclear myopathy 2
Saccharomyces cerevisiae S288C, Alliance of Genome Resources disease annotations

An autosomal recessive centronuclear myopathy that has material basis in homozygous or compound heterozygous mutation in BIN1 on 2q14.3.

Identifier: DOID:0111220
Synonyms: autosomal recessive centronuclear myopathy 2; BIN1-RELATED CONDITION; CNM2
Parent terms: is a autosomal recessive centronuclear myopathy; is a congenital structural myopathy
Evidence codes: IEA electronic annotation

Associated genes (2):
- RVS167 (amphiphysin): implicated via orthology, IEA based on Amph (Dme)
- RVS161 (amphiphysin-like protein RVS161): implicated via orthology, IEA based on Amph (Dme)
